# serous cell of epithelium of bronchus, main bronchus

Organism: Homo sapiens
Source: Human Reference Atlas ASCT+B tables
Organ: main bronchus

Gene markers (9):
CDH1 ELF3 EPCAM FXYD3 LPO LTF LYZ PIGR TSPAN1

Protein markers (3):
- CDH1 (cadherin 1)
- LTF (lactotransferrin)
- LYZ (lysozyme)

Located in: submucosal gland acinus
